GO term: skeletal muscle tissue regeneration
Species: Homo sapiens
Database: Gene Ontology annotations
Description: The regrowth of skeletal muscle tissue to repair injured or damaged muscle fibers in the postnatal stage.
Identifier: GO:0043403
Parent terms: is a tissue regeneration
Child terms with annotated genes: skeletal muscle satellite cell maintenance involved in skeletal muscle regeneration (2); myoblast differentiation involved in skeletal muscle regeneration (1); myoblast migration involved in skeletal muscle regeneration (3); satellite cell activation involved in skeletal muscle regeneration (1); myotube differentiation involved in skeletal muscle regeneration (5)
Aspect: biological process
Evidence codes: IEA electronic annotation; IMP mutant phenotype; ISS sequence or structural similarity; TAS traceable author statement

Genes annotated directly (4):
- PPP3CA (protein phosphatase 3 catalytic subunit alpha): involved in, TAS PMID:18846255
- MCUB (mitochondrial calcium uniporter dominant negative subunit beta): involved in, ISS
- NACA (nascent polypeptide associated complex subunit alpha): involved in, ISS
- EYS (EGF-like photoreceptor maintenance factor): involved in, IMP PMID:21826682

Genes annotated directly: involved in, ISS; IEA (4):
- CFLAR (CASP8 and FADD like apoptosis regulator)
- HDGFL2 (HDGF like 2)
- LARGE1 (LARGE xylosyl- and glucuronyltransferase 1)
- MYMX (myomixer, myoblast fusion factor)

Genes annotated directly: involved in, IEA (6):
- COX8A (cytochrome c oxidase subunit 8A)
- DAG1 (dystroglycan 1)
- DMD (dystrophin)
- MSTN (myostatin)
- MYF6 (myogenic factor 6)
- MYOD1 (myogenic differentiation 1)

Further genes annotated to more specific terms (9):
- TMEM182 (transmembrane protein 182)
- ANXA1 (annexin A1)
- IGF1 (insulin like growth factor 1)
- CD9 (CD9 molecule)
- CD81 (CD81 molecule)
- SELENON (selenoprotein N)
- XIRP1 (xin actin binding repeat containing 1)
- PTGFRN (prostaglandin F2 receptor inhibitor)
- AKIRIN1 (akirin 1)
